Organism: Homo sapiens
Source: DoRothEA
Confidence scale: A (highest, curated) to E (lowest, predicted from motifs or co-expression)

Confidence C, positive mode of regulation (44):
- ARHGAP15 (Rho GTPase activating protein 15)
- ARID5B (AT-rich interaction domain 5B)
- ASAP1 (ArfGAP with SH3 domain, ankyrin repeat and PH domain 1)
- CREB5 (cAMP responsive element binding protein 5)
- CTNNA1 (catenin alpha 1)
- CTNNA2 (catenin alpha 2)
- CYP1A1 (cytochrome P450 family 1 subfamily A member 1)
- CYP1A2 (cytochrome P450 family 1 subfamily A member 2)
- CYP1B1 (cytochrome P450 family 1 subfamily B member 1)
- DOCK4 (dedicator of cytokinesis 4)
- EPB41L2 (erythrocyte membrane protein band 4.1 like 2)
- ERG (ETS transcription factor ERG)
- FOS (Fos proto-oncogene, AP-1 transcription factor subunit)
- FRMD4A (FERM domain containing 4A)
- GAS7 (growth arrest specific 7)
- KAZN (kazrin, periplakin interacting protein)
- KDM4C (lysine demethylase 4C)
- LHFPL2 (LHFPL tetraspan subfamily member 2)
- MAP4K4 (mitogen-activated protein kinase kinase kinase kinase 4)
- MAST4 (microtubule associated serine/threonine kinase family member 4)
- MID1 (midline 1)
- MYC (MYC proto-oncogene, bHLH transcription factor)
- MYO1B (myosin IB)
- NCOR2 (nuclear receptor corepressor 2)
- NFATC2 (nuclear factor of activated T cells 2)
- NRP2 (neuropilin 2)
- PHACTR3 (phosphatase and actin regulator 3)
- PLCB1 (phospholipase C beta 1)
- RAPGEF4 (Rap guanine nucleotide exchange factor 4)
- RBMS1 (RNA binding motif single stranded interacting protein 1)
- RUNX1 (RUNX family transcription factor 1)
- SIPA1L2 (signal induced proliferation associated 1 like 2)
- SLCO3A1 (solute carrier organic anion transporter family member 3A1)
- SOS1 (SOS Ras/Rac guanine nucleotide exchange factor 1)
- SULF2 (sulfatase 2)
- TRIM37 (tripartite motif containing 37)
- TRIO (trio Rho guanine nucleotide exchange factor)
- TRPS1 (transcriptional repressor GATA binding 1)
- TSHZ2 (teashirt zinc finger homeobox 2)
- UGT1A6 (UDP glucuronosyltransferase family 1 member A6)
- UTRN (utrophin)
- VGLL4 (vestigial like family member 4)
- ZNF217 (zinc finger protein 217)
- ZNF385D (zinc finger protein 385D)

Transcription factor: AHR (aryl hydrocarbon receptor)
